Organism: Gallus gallus
Source: Gene Ontology annotations
Aspect: biological process
Evidence codes: IBA biological aspect of ancestor; IEA electronic annotation; ISS sequence or structural similarity

Genes annotated directly (5):
- HACD1 (3-hydroxyacyl-CoA dehydratase 1): involved in, IBA
- HACD2 (3-hydroxyacyl-CoA dehydratase 2): involved in, IBA; IEA
- HACD3 (3-hydroxyacyl-CoA dehydratase 3): involved in, IBA; IEA; ISS
- HACD4 (3-hydroxyacyl-CoA dehydratase 4): involved in, IBA; IEA
- HSDL1 (hydroxysteroid dehydrogenase like 1): involved in, IBA

Further genes annotated to more specific terms (6):
- HSD17B12 (hydroxysteroid (17-beta) dehydrogenase 12)
- ELOVL6
- ELOVL2
- ELOVL4
- ELOVL7
- ELOVL5

GO term: fatty acid elongation
The elongation of a fatty acid chain by the sequential addition of two-carbon units.
Identifier: GO:0030497
Parent terms: is a fatty acid biosynthetic process
Child terms with annotated genes: fatty acid elongation, saturated fatty acid (6); fatty acid elongation, unsaturated fatty acid (5)
